Gene set: PMC2366099__F1
Species: Homo sapiens
Database: Harmonizome dataset PFOCR Pathway Figure Associations 2024
Description: Folate and one-carbon metabolic pathway (Pathway Figure Optical Character Recognition, )
Study: PMC2366099
Link: https://pfocr.wikipathways.org/figures/PMC2366099__F1.html
Set type: pathway
Association: protein-pathway associations extracted from figures in published literature
Measurement: association by literature curation

Genes (7):
- BHMT (betaine--homocysteine S-methyltransferase)
- CBS (cystathionine beta-synthase)
- MTHFR (methylenetetrahydrofolate reductase)
- MTR (5-methyltetrahydrofolate-homocysteine methyltransferase)
- MTRR (5-methyltetrahydrofolate-homocysteine methyltransferase reductase)
- PON1 (paraoxonase 1)
- TCN2 (transcobalamin 2)
